GO term: histone H4K12 deacetylase activity, hydrolytic mechanism
Species: Drosophila melanogaster
Database: Gene Ontology annotations
Description: Catalysis of the reaction: histone H4 N6-acetyl-L-lysine (position 12) + H2O = histone H4 L-lysine (position 12) + acetate. This reaction represents the removal of an acetyl group from lysine at position 12 of the histone H4 protein.
Identifier: GO:0140937
Synonyms: histone deacetylase activity (H4-K12 specific); histone H4-K12 deacetylase activity
Parent terms: is a histone H4K deacetylase activity; is a histone deacetylase activity, hydrolytic mechanism
Aspect: molecular function
Evidence codes: IDA direct assay

Genes annotated directly (3):
- HDAC1 (Histone deacetylase 1): enables, IDA PMID:11281647
- HDAC6 (Histone deacetylase 6): enables, IDA PMID:11281647
- HDAC3 (Histone deacetylase 3): enables, IDA PMID:11281647
